plts-LFQ-tg1+4 common
Homo sapiens, Enrichr library Enrichr Users Contributed Lists 2020

Set type: gene lists contributed by users
Resource: https://maayanlab.cloud/Enrichr

Genes (26):
MATN3, LRRC32, IKBKB, SLC16A14, DOK1, DBI, SERPINB5, SH3BGRL2, SEC24B, HPR, NPLOC4, SNRPD1, GNA13, FRYL, HPSE, F11R, NPM3, BCAT2, CBR1, NDUFA10, PGM2, RPS27, HP, GSTT1, C9,
IL2RA
